hsa-miR-548a-3p
Homo sapiens, Harmonizome dataset TargetScan Predicted Nonconserved microRNA Targets

Link: http://www.targetscan.org/cgi-bin/targetscan/vert_70/targetscan.cgi?mirg=hsa-miR-548a-3p
Set type: microRNA
Association: target gene-microRNA associations predicted using nonconserved miRNA seed sequences
Measurement: association by computational motif search

Genes (871):
NTN4 VSTM4 ZNF230 PSIP1 ZNF492 MAP4 ZNF658 NGF ZNF407 PIWIL4 TJP2 CAMTA1 SLC28A3 GALNT9 RAB31 BTF3 ZMYND11 CHST14 BMP2K SLITRK6 APLF TTC39B PNPLA4 PALLD MMP2
TMEM171 ATL1 ITPR1 PPM1B PARPBP DENND1B ME2 COL15A1 HPS3 ERMAP TOMM20 VMA21 SLC43A2 NRK IL17RB SP3 SLC39A12 SETD4 RNF138 FJX1 BEX2 CENPH ZNF91 PAIP1 RUVBL1
ARSK OSM TSTD2 ZNF229 IL10 FOXJ2 QKI CRADD RALYL ASB15 ANKRD55 DOCK9 OLAH RPIA BOLL NSA2 COG3 FNBP4 SRSF8 WASHC3 CDCA7 ZCCHC10 ZNF507 RFESD SLX4
XRN2 ZNHIT6 RNF14 SPOPL KLF8 TRIM52 GREB1 MMADHC LZTFL1 COX15 SLC44A5 WDR17 UNC45B SLC38A10 RNF2 ZC2HC1A CDC14A FSAF1 TDRD6 RADX PCNA FTHL17 SPIN3 ZNF347 MPHOSPH9
HERC4 FAM81A TBX22 PRRC1 CDC42BPB KDM1B PAPPA FAM161A TMEM169 PTPN12 B3GAT1 TXNRD1 RPP30 FAN1 FARS2 ADH5 RBBP8 SCML1 PCGF3 POFUT4 ARHGAP28 GABRB1 SUB1 CLEC2B GUCY1B1
CYP17A1 KLHL9 WDR47 TMEM64 SRP14 SCML2 NFE2L3 OSBP SCAND3 ZFP69 RELCH DSG2 RUFY2 CCDC68 DNAJC27 FTO ABCA10 NAP1L1 GDPD1 CNTNAP3 LRRC2 DSEL NLRP3 LRRC49 NANP
INTS15 HS3ST3A1 ADAM22 SNAI2 CYP1B1 PPP1R12B RNF149 N4BP2 SFI1 HMGB2 AK9 UFL1 HAPLN1 IFT81 C2CD4B EEPD1 RYK SERBP1 BZW1 SLC1A3 CCDC186 UPF1 AARD KNTC1 ADGRL4
KIF5C PHTF2 DIS3 ADI1 ITGA6 ZNF750 PLLP SLC6A6 ARFRP1 IDS CDCA4 SCP2 ERCC6L2 USP9X POLR1F NAA16 EGFLAM SLC2A13 CEPT1 UBE2D1 SPRED1 GFI1 PDHX PAGE5 SLC4A5
ZNF680 ACTR10 LNX1 PAQR3 STON1 TERT FERMT2 ITPRID2 STARD3NL CLPX ARL6IP6 KDM4C LEKR1 NOL8 SLC16A7 LYSMD3 SCN9A SPINK7 HEMGN STK17A TMEM236 ABCC9 PROSER1 EPB41L5 DDX46
ZDHHC17 DBT RDH16 CAMSAP2 RRP15 RPS16 FUBP1 ICOS THUMPD1 RAB40B CDH10 C2CD4A ZNF518A CAPRIN1 ZDHHC11 PLGRKT FAM76B GPR75 CLGN SORBS2 NCK1 BRDT GJC1 FAM3C ST6GALNAC3
YWHAE EXOC1 GALR1 ZNF260 PTGS2 TIA1 CDK5R1 MRPS7 SMARCB1 MYOM1 CHUK HSPA8 USP48 LARP1B ZNF184 MCCC1 ZMYM4 PGM3 NOTCH2 GTF2IRD2 ST18 RPLP0 PLCH1 ACADL ZNF304
NNT SEC61B SLC20A1 KIF2A YEATS4 KLHL24 RTN1 FGFR1OP2 EGFL8 CXCR4 RAD51AP1 LRRTM4 RFK LY75 CAPN14 CMTM3 CENPC EDIL3 C3orf70 TMED5 ORC2 CHSY1 BCOR CDCA7L OXR1
LACTB2 ZNF333 TMEM50B TMEM107 FYB1 ZNF124 AQP11 GLYATL2 EFCAB5 SEC23A CUL3 DOCK2 ENPP2 GTF2IRD2B THAP5 ARHGAP21 DCTN6 DPPA3 GAL3ST1 ENPP3 ZNF23 SLC28A2 TMEM132B TXK KLHL25
GALNT4 DSC2 TMEM87A UGT8 ZNF529 ARHGAP6 ZNF569 ETV7 DGKB ADAM9 LPAR1 FAM149B1 POLE2 IKBIP ZDBF2 PDE1A RPGR KLHL4 MCHR2 KRTAP13-2 XKRY HTR1F TMEM196 POC1B-GALNT4 COL13A1
SRSF11 TOPAZ1 DACH2 KCNH8 TMEM192 TNFSF10 XKRYP7 REEP3 MAP6 USP38 CYCS SMYD2 TAOK3 TTC38 SEPTIN7 SPHKAP TRMT5 RUNX1T1 SCO1 N4BP2L2 COG6 SLC19A3 N4BP2L1 SARAF KCTD10
NECAB1 PNPLA8 ZNF189 TNPO1 UTP23 WTAP MAGEB1 FBXW8 PABPC5 GPR85 IRF4 MPP7 BCCIP TCHP ADPRS CLDN12 MRPL20 MRTFB SLU7 PHF14 TNFSF13B FCMR HECTD2 NETO1 WASF1
C9orf40 ERP44 TMEM260 CPPED1 GJA1 MSMO1 SPOCK1 TFRC KIF22 NF1 MFAP3L CHORDC1 ATP4B CCSER1 MFSD1 PPP4R3A LONRF2 WDR89 ATP9A HEY1 VWA5A ZNF19 STAG2 ELL2 CNST
FTH1 MTCH1 ABCD2 MTPAP ZFHX3 PPT1 SETD6 DSP METTL21A ZPLD1 KAZN MAN2A1 PARG SREK1IP1 DCPH1 CLASP2 OSBPL10 RWDD2B SLC25A24 ANKDD1A XRCC5 ASAP1 WAPL PCDH15 SQLE
MRS2 THAP9 CCDC169-SOHLH2 COX10 TRIM2 TLK1 WIPF1 ADAMTSL3 TNFAIP6 PWWP2A PROS1 NSG1 ZNF43 TMEM33 ZNF425 ARMCX5 ANKRD18A ECT2 APOF CAV1 C4orf51 HUWE1 TNNI1 COX20 GFRA1
TENT5D PYCR1 SLC4A10 CD86 RB1CC1 USF3 PRKCI SSR1 NUF2 PURG AP3M2 WDR37 ESYT2 ATPAF1 TRIM13 SLC18B1 DPY19L4 NUDT12 ST8SIA4 ZNF607 ENTREP3 EZR LMBRD2 FAM151B BMP3
EIF1AY BZW2 UBE4B CATSPERT SOHLH2 SELENOF RTP1 BCL11A F5 FRMD4B UBA5 PDK4 MAGEH1 PER2 MARCHF3 ZNF436 IGF2BP3 LOC100507462 ARHGEF35 ADAM17 MAP3K7 RAP2A LTBP1 ZFAND4 HACE1
TMEM71 TAF9B LYVE1 MCM9 KCNS2 CHMP4B NUP50 FKBP7 CLU PAAF1 ZNF681 SCD5 NET1 ZNF528 CDH17 SDHAF3 ABCG2 ARL8B DLL3 SGCZ CEP76 PHAX C8orf44-SGK3 CKS2 LUM
PPP6R2 TICAM2 SLC25A21 ANKRD12 TMED7-TICAM2 CELSR1 TSSK1B SYS1 FBXO8 SPATA22 C1QTNF7 STK26 PGM2L1 SGK3 DDX21 ZNF716 MCC NBR1 TMSB4Y SLCO4C1 NFATC3 DPH5 UBE2A CHRNA5 TFPI2
PI4K2B ABHD17B EPAS1 BTBD1 IFIT2 ARK2N PRPF38A SUDS3 ZP4 PKHD1 RFPL4B CLK4 CHFR ONECUT2 EVI2B KDELR2 HLTF PTPRG PHF6 TRIM60 ADPRH SCRN3 TBL1XR1 ACACB SETX
ARID4A MARK1 PPA2 ELAC1 DNAJB14 FMR1 ZSCAN4 C5orf24 MLH3 INF2 ABRAXAS1 CHRAC1 TPBG RAB18 CABLES2 CCDC169 FOXJ3 DIDO1 MLF1 TMEM14EP PDLIM5 ZFP1 TMX1 CNTNAP4 JAML
DZIP3 ANXA2R NR4A3 MREG UQCC6 GALNT1 RHOU SLC30A5 HNRNPH2 CREM NAA50 MAP7 ZC3HAV1L ALG13 PTGR3 MBTPS2 ERICH5 SOCS4 KLHL8 TCTN3 IPO7 CYRIB TUBE1 ZC3H12C ATP2B3
TENT2 TMEM268 SLC15A5 SORBS1 PGD CSMD3 NUDT4 XTBD1 CYP2U1 CDK1 TTC31 TMEM41B DCDC1 GPBP1 LVRN CDC7 CLCA4 EXOC5 GOLGA6L10 MYL1 BRD10 CDC42SE2 COL25A1 SEC61A1 OR7A5
SUSD5 FGD1 GAGE1 DTD2 BAG4 SOS2 SHPRH SH2D1A TPR PRMT6 BLOC1S4 AGMO CNTNAP3B CMTM6 ATP11C BMERB1 ATP6V1G3 GLRA3 PARP16 SACM1L HVCN1 ZXDA LPP ATP5F1A NLGN4X
CCNB1 TMEM70 TRMT10A NPRL3 CHD9 ZC3H15 TP53INP1 FAT4 DCAF17 HNRNPH3 DYNLT5 HIGD1B EAF1 FBXO22 FBXO47 TEX15 JADE3 RTL5 NKAIN3 MKI67 ETNK1 SRGAP2 CORIN CHRNA1 POLK
FBXO11 BOD1L1 ACTBL2 MYT1 MAP1B ANKRD34B BORCS6 HS3ST1 ALS2 NEK7 CCN2 SKIDA1 EYS SDE2 SH3GL2 PRKAR2B DSN1 SPIDR GOLGA4 YTHDF2 SLC25A53 FGD5 TARS1 TENM1 GPAM
KLHL2 RCHY1 AGL ZSWIM6 LYST NFAT5 PDCD4 ARHGAP39 CFLAR ISM1 KRT2 ZNF674 UBLCP1 CREG2 GORASP2 TYW2 PAK2 COL4A6 TXLNGY G3BP2 COMMD8 NEMF CDH12 CHMP2B DUSP28
RASSF8 CEP63 CYBB BAZ1A NAV2 PIP4K2A WDR76 KMT5B PPFIA2 C6orf47 VASP SUPT6H UBE2Q2 SRP19 SBSPON ZNF75A MAT2B RCSD1 RRM1 ILDR1 TNFRSF1A ABCF1 AHCYL2 MACF1 TFB1M
MYH10 TLR4 TFDP3 SNIP1 ABCB5 BCL11B CNTLN ELF2 MTF2 ASB16-AS1 ZNF780B EREG PCDH11X ACKR2 PCLO ANGPT1 SMIM12 MPHOSPH8 ZNF561 SPTSSA NPL CYBRD1 MRC1 ATG4C C10orf88
TRPC1 CAPN7 XAGE5 SLC5A7 ZNF670 OASL IL36RN ESYT1 PEX10 WFDC8 HIF1A CREG1 ICE2 NUDT16 SYNE2 RNF168 UNC119B SLC26A4 GRIA3 MPZL2 DEPDC1B ENAM SOWAHC EDA2R TLR6
PTBP3 SYT14 BLOC1S6 AFG1L SNX13 GATA6 RAB27A LEMD3 MTM1 RPF1 GSTA2 FAM91A1 ADAR GEMIN2 AMDHD1 INPP5A ATP2B1 UBE2W SASS6 KCNJ6 KCNA3
